microRNA set: deuterosome (GO:0098536)
Species: Homo sapiens
Database: miEAA, GO Annotations indirect mature

microRNAs (15):
hsa-miR-92b-3p, hsa-miR-197-3p, hsa-miR-615-3p, hsa-miR-18a-3p, hsa-miR-30c-5p, hsa-miR-877-3p, hsa-miR-192-5p, hsa-miR-215-5p, hsa-miR-21-5p, hsa-miR-1229-3p, hsa-miR-454-5p, hsa-miR-30b-5p, hsa-miR-18a-5p, hsa-miR-26a-5p, hsa-miR-26b-5p
